# ubiquinol-6 bypass biosynthesis

Organism: Saccharomyces cerevisiae
Source: YeastCyc, ConsensusPathDB

Genes (4):
CAT5, COQ2, COQ3, COQ5
